Organism: Drosophila melanogaster
Source: Gene Ontology annotations
Aspect: molecular function
Evidence codes: IDA direct assay; IMP mutant phenotype

Genes annotated directly (2):
- grnd (grindelwald): enables, IDA PMID:25874673; IDA (has input egr) PMID:33824334
- wgn (wengen): enables, IDA (has input egr) PMID:12084706; IMP PMID:12176339; IDA (has input egr) PMID:33824334

GO term: tumor necrosis factor receptor activity
Combining with tumor necrosis factor, a proinflammatory cytokine produced by monocytes and macrophages, to initiate a change in cell function.
Identifier: GO:0005031
Synonyms: TNF receptor activity; tumor necrosis factor-activated receptor activity
Parent terms: is a death receptor activity
